# PCSK5

Organism: Homo sapiens
Source: Enrichr library BioPlex 2017
Set type: proteins that physically interact with the named protein or belong to its complex
Resource: http://bioplex.hms.harvard.edu/

Genes (12):
- PTPRK (protein tyrosine phosphatase receptor type K)
- PLAUR (plasminogen activator, urokinase receptor)
- GPHA2 (glycoprotein hormone subunit alpha 2)
- SLAMF1 (signaling lymphocytic activation molecule family member 1)
- PLA2G10 (phospholipase A2 group X)
- PRG2 (proteoglycan 2, pro eosinophil major basic protein)
- NAAA (N-acylethanolamine acid amidase)
- LYPD1 (LY6/PLAUR domain containing 1)
- LYPD4 (LY6/PLAUR domain containing 4)
- CELA3A (chymotrypsin like elastase 3A)
- PRG3 (proteoglycan 3, pro eosinophil major basic protein 2)
- INSL5 (insulin like 5)
